Organism: Homo sapiens
Source: ChEA3 tissue library, skin
Content: genes co-expressed with the factor in samples of this tissue

Co-expressed genes (300):
ANKRD45, C1orf141, SLC16A12, TMEM190, TTLL9, RP11-747H12.7, CEP126, DRC9, NUDT17, MTRNR2L3, SQSTM1P1, CCDC81, RP11-467J12.4, DNAI7, FBXO36, MTCO3P28, MTND4LP24, RP11-483M24.2, DRC3, PPP1R42, LCA5L, AGR3, MTATP6P11, KIF27, ZNF564,
LRRC9, TEX26, AC073109.2, RP11-292B8.2, TIMM8BP1, INSL5, DNAL1, EFHC2, VN1R51P, RP11-308D16.1, YBX1P7, RP5-926E3.1, IPCEF1, NDST4, OR13E1P, APOBEC4, MTCO1P7, CTC-325H20.7, SCGB2A1, TTC29, AC136289.1, SFTPA2, EIF4BP2, H4C7, RP11-728K20.1,
RAD17P1, SF3A3P1, TEKT1, CATSPERD, RP11-747H12.4, TTLL6, C11orf97, RP11-321E8.8, RP13-383K5.4, RP11-747H7.1, HMGN2P46, CFAP90, RP11-203L2.3, FAM181A, CFAP144, CCDC40, AC004076.7, DNALI1, ICA1L, CRH, CRISP2, OR1E1, SPATA6, C2orf81, ZFP3,
OR7E47P, FAM216B, DYNLRB2, C6orf118, RP11-744K17.8, RPGRIP1L, RP11-756P10.7, CA1, ARMC3, CTC-303L1.1, CTD-2020P22.1, RP11-1396O13.22, RSPH10B, RP11-342A23.1, ZNF225, AC007679.4, SPDYE19P, KCTD9P4, AMELX, CR392000.1, MS4A8, RPS7P3, ARMC2, ZNF663P, ZNF736P11Y,
LDLRAD1, RP11-402J7.2, DNAI2, VTI1BP4, RP4-665N4.4, RD3, CFAP70, ODAD1, GSAP, FGF20, DNAH11, LAIR1, AL365273.1, RIIAD1, UBXN10, SPATS1, HMGB3P22, SUSD4, MAML3, RPS3AP30, THUMPD1P1, MTAPP1, UNC5C, CTB-16J4.1, FLACC1,
DCDC1, RBM17P2, NME5, NPIPB15, CIMAP3, AF196972.3, SPATA17, BEND5, PACRG, ROPN1L, NEK11, FABP6, DNAI1, SLC4A1APP2, RSPH4A, LRRIQ1, MARK3P1, IQUB, SANBR, CHST9, ZC3H12B, ZNF8-ERVK3-1, OR5K3, CARF, RP11-11A9.1,
FAM227A, CFAP100, RPS15AP18, ACTR3C, SPEF1, ERN2, NWD1, RP11-463C8.5, RPSAP67, LRRC10B, RP11-460N20.4, IFNA20P, IFT38, SFR1P1, CTC-457E21.4, ZNF519P1, RP11-305E17.4, EFCAB10, RPL23P4, RSPH10B2, TRDMT1, B3GNT6, ODAD3, CFAP161, IFT81,
CCDC175, RP11-168J18.6, CFAP276, BPIFB1, RP3-509I19.6, CACNA1F, C20orf96, HOATZ, ZBBX, AADAC, WDR86, CFAP126, RPS24P14, STMND1, CFAP95, DYNLT5, MAP3K13, SPMIP6, DLEU7, KIF6, OSBPL6, CDHR4, ATAD3C, LEAP2, KCNRG,
AK9, AC090625.1, RPS3AP29, SLC6A20, RP3-363L9.1, RP11-639F1.3, ADGB, SLC9C2, SNRPCP14, VSTM5, FRMPD2B, TRBVA, MTCO1P48, ZC3H8, TMEM213, ZNF646P1, RP11-346I3.2, LRTOMT, CAPS, ZNF154, TMEM266, TPTE2P2, HYAL4, ITIH4, TMEM14EP,
NEK10, ZNF260, LRRC36, CCDC74B, RP11-346M5.1, TMEM145, CFAP73, IL12RB1, TRIM73, FBXW12, LRMDA, TLR5, HCAR1, RP11-274M17.1, RP11-111M22.2, ANKRD36B, CCDC17, KB-1205A7.1, TMEM231, BBOF1, ZNF736P1Y, AC073869.2, USP49, LRRC70, CIMIP1,
CRACDL, DNAH12, LRRC71, TTC23L, AGMAT, ANKRD20A11P, CTB-134H23.2, AGBL4, ANKUB1, ADGRD2, RP11-294O2.1, CTD-2073O6.1, SNX25P1, TM2D2, CTC-281F24.3, RHBG, DNAH3, ENPP3, NPIPB7, CSPP1, BNIP3P28, SFTPB, CD200R1L, SCIMP, ECRG4,
ZNF674, TSPAN19, CTB-159G17.3, C10orf55, HSFY2, CATSPERG, GTF2IRD2, ZNF713, DNAH2, ARSDP1, TMEM67, CFAP44, AC007875.2, AP006285.1, AP006285.2, ZNF226, RP11-588L15.1, PTGR2, STX19, POU2AF3, ANKFN1, FTLP6, SNRPCP3, RP11-124D2.7, MTND4P16

Transcription factor: ZNF606 (zinc finger protein 606)
